Organism: Homo sapiens
Source: Orphanet rare diseases and associated genes

Associated genes (1):
- FBLN1 (fibulin 1): disease-causing germline mutation(s), PMID:22448207 PMID:11836357

Disease: Synpolydactyly type 2
Identifier: ORPHA:295197
Parent terms: is a Syndactyly type 2
